# Pretectal region

Organism: Mus musculus
Source: Enrichr library Allen Brain Atlas
Set type: genes expressed above or below the brain average in a brain structure
Resource: http://www.brain-map.org/

Up-regulated or higher (301):
Rnase11 C20ORF96 Prap1 Elp1 Adarb1 Slc44a2 Rcc2 Ezh1 Nxt2 Tyrp1 Rln1 Ntng1 Slitrk3 F2rl2 Gpc4 Slfnl1 Hgd Slc25a34 Dusp7 Dsg3 Crlf1 Clvs2 Musk Fbxo24 Oprd1
Snx29 Tnf Stxbp6 Slc25a42 Ttll10 Pcgf6 Carmil1 Krt81 Ddx4 Tsga13 Or10a2 Grid2ip Npr1 Cdhr4 C16ORF96 Or6n1 Spaca7 Actl9 Aqp2 Sp1 Dsp Ttc36 Sorbs1 Rsbn1l Lyg2
Nfkb2 Atxn7l2 Pcdhgc3 Tmed1 Odad4 Fabp1 Cnmd Slc67a1 C9ORF117 Dusp4 Tex13b Dcps Ehd1 Gabra4 Nell1 Med17 Plekhg1 Pax3 Marchf11 Mmd2 Gata3 Gtsf1 Fcrl1 Trim11 Vwa3b
Zcchc7 Nlrp9b Chordc1 Dpy19l2 Epha2 Pdcd1lg2 Dpf3 Lyst Stag3 Srek1 Pkib Rsl1d1 Ndufs4 Armc3 Insl6 Shisal1 Slc7a13 Pkd1l1 Pds5a Glis3 Unc5a Lhfpl2 Arl5b Cdc23 Lingo2
Krt5 Snapc2 Bbs10 Zdhhc22 Cbfb Spo11 ZNF226 Ppp1r11 Lct Supv3l1 Epha1 Csf2ra Stk32b Gdpd4 Hsf2bp Cdh9 Otx2 Leng1 Toe1 Syt7 Bcl11b OR1I1 Prkg2 Iqgap2 Kdm4c
Ttc13 Fxyd3 Cry1 Cldnd2 Nudt13 Smoc2 Epha7 Fzd5 Drd3 Tst Amtn C19ORF18 Prox1 Btbd16 Plcb2 C1ORF189 Smarcd2 Rgs16 Znrf4 Npr2 Mib2 Ugt2a1 Dpp4 Emg1 Axin2
Kcnj9 Mtmr12 Cit Fnip2 Vps45 Tnc Cavin4 Rwdd3 Zfpm2 Pigh Nlrc5 Irx2 Klf13 Slc4a7 Tbc1d22a Dgka Ccbe1 Irag1 Ankrd44 Agxt2 Fabp4 Dalrd3 Tdp1 Sipa1l3 Creld2
Tcf7l2 Sars2 Eapp Mas1 Ttc4 Stx5a Pygl Dhx32 Tnnt1 D5Ertd579e Slitrk6 Med16 ZNF566 Ttll6 Lrrc3b Syt9 Dsg4 C11ORF94 Upk3b Adra2b Ramp3 Cachd1 Pde6c Htr4 Phip
Tex101 Kntc1 Mcm6 Safb2 Lrfn5 Prdm5 Pou5f1 Glrx2 Tmem179b ZNF726 Lrp6 Odad2 Chrna3 Wipi1 Spdef Mycbp Ubqlnl Ccnl1 Dcakd C11ORF95 Ly6d Enkur Ppil6 Tmem19 Ppp1r3b
Gfra4 Cxcl5 Ttn Tlcd2 Mef2a Rfx6 Shisa9 Tdo2 Map3k14 Rasl10a Trit1 Laptm5 Nphs1 Vgll2 Trpc6 Slc29a1 Ptger3 Lrrtm4 Sec24d Gpr151 Cdkl1 Cyp7b1 Gjd4 Morn2 Ttc16
Hoxb8 Col16a1 Zkscan17 Olfm4 Ciita Ddx41 Kif13a Cnot8 Srrt Spink8 Rxrg Krtdap Ptpn11 Riiad1 Adgrf5 Unc79 C17ORF89 C1ql2 Nsun7 Vps13c Tnfrsf25 Tanc1 Aknad1 Shprh Acbd7
Ranbp6 Irf6 Pou4f3 Dtwd2 Pa2g4 Ngrn Insc Samd5 St18 ZNF205 Spock3 Cys1 Rnf169 Sestd1 Ubqln2 Vav3 Ppie Dynlt4 Ralgapa2 Arsj Gpbp1 Ybey Sipa1l2 Gpr55 Prc1
Serpini2

Down-regulated or lower (300):
Impa2, Zranb3, Myo1c, Il2rb, Pex11b, Ccdc83, Rnf115, Exosc6, Ift74, Nagk, Gsdma, Trmt6, Tmem218, Tle6, Gpt, Ankrd16, Med4, Dhrs1, Kit, Cmtm4, Cdyl2, Rpp14, Tm6sf1, Ube2a, Dpep3,
Ap3s2, Htr6, Fancg, Adamts2, Tnfrsf12a, Tap2, Chrm4, Prg3, Pdss2, Eloc, Pold2, Mmp11, Msgn1, Zfp42, Cxcl16, Ints7, Rabl2, Naa16, Emd, Zfyve19, Dph2, Adamtsl5, Rgs11, Vps72, Col19a1,
Galnt11, Ntsr1, Os9, Shh, Ssr4, Fam124a, Agps, Pglyrp2, Map3k11, Pigk, C1ORF116, Jaml, Ndst2, Rab22a, Zbp1, Usp16, F2, Aldh1l2, Cant1, AW554918, Top2b, Rad54l, Parm1, Rtl5, Ehd2,
Nuak1, Foxd3, Nipbl, Nit2, Agrp, Atg2a, Eif2b4, Fastkd5, Mcrs1, Tipin, Acads, Dlx2, Tmem97, Igf2bp3, Dhh, Dlx1, Cep350, Hspa14, Birc2, Niban1, Plbd1, Arhgdig, Slc26a8, Adam19, Emilin2,
Sfrp1, Otol1, Pcsk9, Pex5, Dbt, Pid1, Gys1, Ido1, Lcmt1, Stat5b, Riox2, Gng11, Col6a1, Zg16, Iapp, Zfp654, Cdc34, Txn1, Crybb1, Dok5, MS4A6A, Mrps23, C10ORF10, Hpcal1, Snrnp25,
Arhgap25, Rassf7, Eef1akmt1, Tmem175, Csrnp2, Sprr1a, Spata7, Pdzk1ip1, Slc19a2, Crh, Isx, Kcnk13, Terf2ip, Il17f, Psmd12, Ar, Mapre1, Cpap, Abhd2, Pnpla2, Tex22, Nsdhl, Trpc7, Sh3bp5l, Arhgef16,
Gab2, Mrps35, Ptk7, C3ORF38, Gnpnat1, Osgin1, Rab2b, Ptch1, L2hgdh, Zfp750, Abcd4, Fetub, Btn1a1, Foxb1, Gle1, Gcnt1, Abhd5, Mdc1, Pcyt1b, Cyb5r1, Csk, Atg12, Capza3, Stn1, Art3,
Arhgap26, Hacd1, Fgd2, Krt23, Sass6, Ankrd28, Coq5, Sdf2l1, Polr3c, Utrn, C1ORF68, Lifr, Hmox1, Mrps12, Gtf2h4, Crp, Med31, Slamf7, Nxph4, Fuca2, Ankrd35, Tcta, Il7, Traf3ip3, Kcnv2,
Dnd1, Mylpf, Pde11a, Igf1, Larp1, Fdft1, Hax1, Dpf2, Dusp10, Impg2, S100a10, Timm50, Negr1, Gabra6, Gfi1b, Panx1, Cblc, C19ORF60, Yap1, Dhcr7, Prkci, Hlcs, Cpa4, Bag2, Xirp1,
Guca1b, Slc35f1, Dhrs11, Atp6v1b1, Apoc2, Entpd6, Pfkfb3, Thtpa, Trhr, Ube2f, Arx, Slc43a1, Tfec, Rbm14, Trappc5, Armc8, Lrrc8a, Zfp691, Tmem240, KIAA1715, Cfap68, Atp2b4, Myo10, Slc41a3, Creb3l3,
Gem, Bid, Bckdk, Kifc1, Pttg1ip, Snrnp27, Nudt16, Meis2, Dscam, C19ORF10, Hpgds, Rnd3, Eda2r, Pctp, Uso1, Nynrin, Six1, Gspt2, Ccl2, Cenph, Bcat2, Tut1, Bcorl1, Samd15, Kcne4,
Topors, Pafah2, Lias, Ascc3, Eps8l3, Slc2a8, Slc16a4, Odf2l, Kif23, Dnajb4, Paics, Cd72, Grin3b, Cldn9, Ppcs, Etnk2, Kcne2, Cd274, Brpf3, Fscn2, Lck, Fshb, Bcr, Pag1, Srbd1
